Organism: Homo sapiens
Source: Harmonizome dataset Sanger Dependency Map Cancer Cell Line Proteomics
Set type: cell line
Association: gene-cell line associations by differential expression of genes across cell lines
Measurement: protein expression by mass spectrometry

Higher abundance (100):
- EIF6 (eukaryotic translation initiation factor 6)
- ENY2 (ENY2 transcription and export complex 2 subunit)
- SS18 (SS18 subunit of BAF chromatin remodeling complex)
- SYF2 (SYF2 pre-mRNA splicing factor)
- ZNF692 (zinc finger protein 692)
- MAGEA10 (MAGE family member A10)
- HGS (hepatocyte growth factor-regulated tyrosine kinase substrate)
- BAG2 (BAG cochaperone 2)
- CCDC73 (coiled-coil domain containing 73)
- LUZP1 (leucine zipper protein 1)
- MRGBP (MRG domain binding protein)
- RSF1 (remodeling and spacing factor 1)
- PLCD3 (phospholipase C delta 3)
- INPPL1 (inositol polyphosphate phosphatase like 1)
- DCUN1D5 (defective in cullin neddylation 1 domain containing 5)
- NADSYN1 (NAD synthetase 1)
- TXLNA (taxilin alpha)
- KNSTRN (kinetochore localized astrin (SPAG5) binding protein)
- PAWR (pro-apoptotic WT1 regulator)
- BCAS2 (BCAS2 pre-mRNA processing factor)
- DMAP1 (DNA methyltransferase 1 associated protein 1)
- MARK3 (microtubule affinity regulating kinase 3)
- POLR2C (RNA polymerase II subunit C)
- NUMA1 (nuclear mitotic apparatus protein 1)
- TUBA1C (tubulin alpha 1c)
- TMOD1 (tropomodulin 1)
- FBLIM1 (filamin binding LIM protein 1)
- PPFIA1 (PPFI scaffold protein A1)
- MED9 (mediator complex subunit 9)
- HAUS7 (HAUS augmin like complex subunit 7)
- PALLD (palladin, cytoskeletal associated protein)
- NACC1 (nucleus accumbens associated 1)
- CLMN (calmin)
- YAP1 (Yes1 associated transcriptional regulator)
- KIF5B (kinesin family member 5B)
- ENO3 (enolase 3)
- CLNS1A (chloride nucleotide-sensitive channel 1A)
- NUP62 (nucleoporin 62)
- EEFSEC (eukaryotic elongation factor, selenocysteine-tRNA specific)
- FBXL20 (F-box and leucine rich repeat protein 20)
- TTC4 (tetratricopeptide repeat domain 4)
- INTS4 (integrator complex subunit 4)
- HERC1 (HECT and RLD domain containing E3 ubiquitin protein ligase family member 1)
- OTUD4 (OTU deubiquitinase 4)
- PPME1 (protein phosphatase methylesterase 1)
- SHQ1 (SHQ1, H/ACA ribonucleoprotein assembly factor)
- PEA15 (proliferation and apoptosis adaptor protein 15)
- CDC37 (cell division cycle 37, HSP90 cochaperone)
- TPR (translocated promoter region, nuclear basket protein)
- ZNF622 (zinc finger protein 622)
- NRAS (NRAS proto-oncogene, GTPase)
- VPS72 (vacuolar protein sorting 72 homolog)
- COA7 (cytochrome c oxidase assembly factor 7)
- BTF3L4 (basic transcription factor 3 like 4)
- TMEM123 (transmembrane protein 123)
- TOE1 (target of EGR1, exonuclease)
- CNPY3 (canopy FGF signaling regulator 3)
- UBAC1 (UBA domain containing 1)
- WWC1 (WW and C2 domain containing 1)
- RAPGEF4 (Rap guanine nucleotide exchange factor 4)
- CTTN (cortactin)
- MZT1 (mitotic spindle organizing protein 1)
- LARP4 (La ribonucleoprotein 4)
- ZCCHC8 (zinc finger CCHC-type containing 8)
- WDR76 (WD repeat domain 76)
- AMPD2 (adenosine monophosphate deaminase 2)
- CDH2 (cadherin 2)
- SHKBP1 (SH3KBP1 binding protein 1)
- NUP214 (nucleoporin 214)
- SCRN1 (secernin 1)
- MCAM (melanoma cell adhesion molecule)
- ADGRE5 (adhesion G protein-coupled receptor E5)
- HAUS3 (HAUS augmin like complex subunit 3)
- ANKRD44 (ankyrin repeat domain 44)
- FADD (Fas associated via death domain)
- SLC25A35 (solute carrier family 25 member 35)
- MED27 (mediator complex subunit 27)
- WDR70 (WD repeat domain 70)
- SZRD1 (SUZ RNA binding domain containing 1)
- INTS12 (integrator complex subunit 12)
- TRIP10 (thyroid hormone receptor interactor 10)
- CDC26 (cell division cycle 26)
- AMOTL2 (angiomotin like 2)
- PEX14 (peroxisomal biogenesis factor 14)
- NEURL4 (neuralized E3 ubiquitin protein ligase 4)
- PPP1R12A (protein phosphatase 1 regulatory subunit 12A)
- ACY1 (aminoacylase 1)
- SKP1 (S-phase kinase associated protein 1)
- TXNDC12 (thioredoxin domain containing 12)
- TRAF2 (TNF receptor associated factor 2)
- NAPRT (nicotinate phosphoribosyltransferase)
- MAD1L1 (mitotic arrest deficient 1 like 1)
- TAX1BP3 (Tax1 binding protein 3)
- CROCC (ciliary rootlet coiled-coil, rootletin)
- ANLN (anillin, actin binding protein)
- POLA1 (DNA polymerase alpha 1, catalytic subunit)
- ZBTB18 (zinc finger and BTB domain containing 18)
- M6PR (mannose-6-phosphate receptor, cation dependent)
- DTNBP1 (dystrobrevin binding protein 1)
- KCTD5 (potassium channel tetramerization domain containing 5)

Lower abundance (98):
ABHD16A, ACADM, ADGRL2, AKAP17A, ANAPC5, ARSB, ATG2A, ATG5, ATN1, BRI3, CACNA1B, CARS2, CCDC12, CCDC134, CEP97, CLN5, CLP1, CXCL11, DDX31, DHRS11, DHX57, DIAPH2, DPCD, EIF2AK4, ENDOG,
ERLEC1, FAM76B, FAR1, FASTKD2, FCF1, GABARAPL2, GCHFR, GTF3C2, GUF1, HIBCH, HIRIP3, HRCT1, IFITM3, KDM1B, KNOP1, LDAF1, LOC100128898, LYRM7, MESTP4, MT-ATP8, MVK, MYO19, NAA25, NAF1, NCOA2,
NDUFAF1, NFIA, NXN, OCRL, PCBD2, PDGFRB, PEX16, PGK2, PLA2G15, PLEKHG3, POLB, POLR1B, POLR2E, PRDX3, RCOR2, RDH14, RUFY2, SASH3, SDAD1, SENP1, SETD2, SH3BGRL2, SIPA1L1, SLC25A12, SPATA20,
SYNE2, SYPL1, TCF3, TERF2, TMEM165, TMX3, TOMM40, TOMM5, TRA2A, TRAPPC6B, TRIM2, TTF2, UBAC2, USP47, USP9X, VKORC1, VKORC1L1, VPS13C, VRK1, WFIKKN2, XPR1, ZC3H18, ZNF248

Set: HCE-4
cell line derived from Esophageal Squamous Cell Carcinoma Tumour (Cell Model Passports, SIDM00052)
Link: https://cellmodelpassports.sanger.ac.uk/passports/SIDM00052
